Relations of Homo sapiens MIR323A in curated interaction databases, through Pathway Commons

MIR323A interacts with RIGI (BioGRID) [PMID 32513696].